Short fetal femur length
Homo sapiens, Human Phenotype Ontology gene annotations

A short femur length is defined as either a measurement below the 2.5th percentile for gestational age or a measurement that is less than 0.9 of that predicted by the measured biparietal diameter. The femur should be measured with the bone perpendicular to the ultrasound beam and with epiphyseal cartilages visible but not included in the measurement (PMID:16100637).

Identifier: HP:0011428
Synonyms: Short fetal thigh bone length; Short foetal femur length; Short foetal thigh bone length
Parent terms: is a Fetal ultrasound soft marker; is a Abnormal fetal skeletal morphology

Genes with this phenotype in their diseases (7):
- EMILIN1 (elastin microfibril interfacer 1): arterial tortuosity-bone fragility syndrome (OMIM:620908, 1/1)
- THOC2 (THO complex subunit 2): arthrogryposis multiplex congenita-7, X-linked (OMIM:301127, 1/1)
- ADAMTSL2 (ADAMTS like 2): Geleophysic dysplasia (ORPHA:2623, frequent)
- UGGT1 (UDP-glucose glycoprotein glucosyltransferase 1): Congenital disorder of glycosylation, type IICC (OMIM:621381, 1/1)
- FBN1 (fibrillin 1): Geleophysic dysplasia (ORPHA:2623, frequent)
- LTBP3 (latent transforming growth factor beta binding protein 3): Geleophysic dysplasia (ORPHA:2623, frequent)
- TBC1D32 (TBC1 domain family member 32): Alsahan-Harris syndrome (OMIM:621307, 4/9)
